Agriotes lineatus: curated Gene Ontology annotations
Source: UniProt-GOA
Evidence codes: ISS sequence or structural similarity

cytoplasm (cellular component, GO:0005737)
- RpS21 (Small ribosomal subunit protein eS21): located in, ISS

rough endoplasmic reticulum (cellular component, GO:0005791)
- RpS21: located in, ISS
